Proliferating cells, Pancreas
Mus musculus, singleCellBase

Papers: Single-Cell RNA Sequencing Reveals Stromal Evolution into LRRC15+ Myofibroblasts as a Determinant of Patient Response to Cancer Immunotherapy
Tissue: Pancreas

Markers, PMID 31699795 (2):
- Mki67 (antigen identified by monoclonal antibody Ki 67)
- Top2a (topoisomerase (DNA) II alpha)
